Organism: Homo sapiens
Source: Harmonizome dataset DrugBank Drug Targets
Set type: drug
Association: protein-drug associations by manual literature curation
Measurement: association by literature curation

Genes (10):
CACNA2D1 KCNJ11 KCNH6 CACNA1C KCNH7 KCNK1 KCNH2 CACNB1 CACNG1 KCNK6

Gene list: Ibutilide
Link: http://www.drugbank.ca/drugs/DB00308
